Organism: Saccharomyces cerevisiae S288C
Source: Saccharomyces Genome Database phenotype annotations

Genes whose perturbation gives this phenotype (95):
- CSI1 (Csi1p): null, systematic mutation set PMID:38049732
- RTF1 (RNA polymerase-associated protein): null, systematic mutation set PMID:38049732
- RRD1 (peptidylprolyl isomerase RRD1): null, systematic mutation set PMID:38049732
- YPL182C: null, systematic mutation set PMID:38049732
- HST1 (histone deacetylase HST1): null, systematic mutation set PMID:38049732
- NUP60 (FG-nucleoporin NUP60): null, systematic mutation set PMID:38049732
- PMT5 (putative dolichyl-phosphate-mannose-protein mannosyltransferase PMT5): null, systematic mutation set PMID:38049732
- SGT2 (Sgt2p): null, systematic mutation set PMID:38049732
- MUD2 (Mud2p): null, systematic mutation set PMID:38049732
- ESC1 (Esc1p): null, systematic mutation set PMID:38049732
- THI73 (Thi73p): null, systematic mutation set PMID:38049732
- RPS29A (40S ribosomal protein uS14 RPS29A): null, systematic mutation set PMID:38049732
- RKM4 (ribosomal lysine N-methyltransferase): null, systematic mutation set PMID:38049732
- HEH2 (Heh2p): null, systematic mutation set PMID:38049732
- YML047W-A: null, systematic mutation set PMID:38049732
- YDR541C (carbonyl reductase (NADPH-dependent)): overexpression, classical genetics PMID:25656103
- CAL4 (Cal4p): null, systematic mutation set PMID:38049732
- AIM39 (Aim39p): null, systematic mutation set PMID:38049732
- HHF1 (histone H4): null, systematic mutation set PMID:38049732
- BUD31 (U2 snRNP complex subunit BUD31): null, systematic mutation set PMID:38049732
- YNR064C (epoxide hydrolase): null, systematic mutation set PMID:38049732
- YHK8 (Yhk8p): null, systematic mutation set PMID:38049732
- YGL039W (carbonyl reductase (NADPH-dependent)): overexpression, classical genetics PMID:25656103
- COA4 (Coa4p): null, systematic mutation set PMID:38049732
- REX4 (putative 3'-5' exonuclease): null, systematic mutation set PMID:38049732
- YKU80 (ATP-dependent DNA helicase YKU80): null, systematic mutation set PMID:38049732
- RPS16B (40S ribosomal protein uS9 RPS16B): null, systematic mutation set PMID:38049732
- YNL040W (putative alanine--tRNA ligase): null, systematic mutation set PMID:38049732
- PIB1 (phosphatidylinositol-3-phosphate-binding ubiquitin-protein ligase): null, systematic mutation set PMID:38049732
- DOA1 (Doa1p): null, systematic mutation set PMID:38049732
- SRO9 (Sro9p): null, systematic mutation set PMID:38049732
- PUT3 (Put3p): null, systematic mutation set PMID:38049732
- GPD2 (glycerol-3-phosphate dehydrogenase (NAD(+)) GPD2): null, systematic mutation set PMID:38049732
- YER067C-A: null, systematic mutation set PMID:38049732
- RTT106 (Rtt106p): null, systematic mutation set PMID:38049732
- SIS2 (phosphopantothenoylcysteine decarboxylase complex subunit SIS2): null, systematic mutation set PMID:38049732
- YKL069W (L-methionine (R)-S-oxide reductase): null, systematic mutation set PMID:38049732
- YGR201C (uncharacterized protein): null, systematic mutation set PMID:38049732
- CAC2 (Cac2p): null, systematic mutation set PMID:38049732
- SVL3 (Svl3p): null, systematic mutation set PMID:38049732
- DPH5 (diphthine synthase): null, systematic mutation set PMID:38049732
- PSD2 (phosphatidylserine decarboxylase 2): null, systematic mutation set PMID:38049732
- ITR2 (myo-inositol transporter ITR2): null, systematic mutation set PMID:38049732
- APS2 (Aps2p): null, systematic mutation set PMID:38049732
- PIH1 (Pih1p): null, systematic mutation set PMID:38049732
- UBA4 (Uba4p): null, systematic mutation set PMID:38049732
- DEP1 (Rpd3L histone deacetylase complex subunit DEP1): null, systematic mutation set PMID:38049732
- RPS0B (40S ribosomal protein uS2 RPS0B): null, systematic mutation set PMID:38049732
- CSI2 (Csi2p): null, systematic mutation set PMID:38049732
- IRC21 (Irc21p): null, systematic mutation set PMID:38049732
- YDL187C: null, systematic mutation set PMID:38049732
- YML101C-A: null, systematic mutation set PMID:38049732
- TCD1 (tRNA threonylcarbamoyladenosine dehydratase): null, systematic mutation set PMID:38049732
- MUB1 (MYND-type zinc finger protein MUB1): null, systematic mutation set PMID:38049732
- SUE1 (Sue1p): null, systematic mutation set PMID:38049732
- RIF1 (DNA-binding protein RIF1): null, systematic mutation set PMID:38049732
- PSY1 (Dubious open reading frame; unlikely to encode a functional protein, based on available experimental and comparative sequence data; not conserved in closely related Saccharomyces species; 69% of ORF overlaps the uncharacterized ORF YKL075C): null, systematic mutation set PMID:38049732
- RAX1 (Rax1p): null, systematic mutation set PMID:38049732
- UME1 (Ume1p): null, systematic mutation set PMID:38049732
- NUP133 (Nup133p): null, systematic mutation set PMID:38049732
- YIL108W (putative metalloendopeptidase): null, systematic mutation set PMID:38049732
- TOM6 (Tom6p): null, systematic mutation set PMID:38049732
- ATG17 (protein kinase regulatory subunit ATG17): null, systematic mutation set PMID:38049732
- IRC14 (Dubious open reading frame; unlikely to encode a functional protein, based on available experimental and comparative sequence data; partially overlaps the verified gene YOR136W; null mutant displays increased levels of spontaneous Rad52 foci): null, systematic mutation set PMID:38049732
- ADH6 (NADP-dependent alcohol dehydrogenase): overexpression, homozygous diploid PMID:38108644
- UBC4 (E2 ubiquitin-conjugating protein UBC4): null, systematic mutation set PMID:38049732
- YML009C-A: null, systematic mutation set PMID:38049732
- RCE1 (CAAX prenyl protease): null, systematic mutation set PMID:38049732
- RXT2 (Rxt2p): null, systematic mutation set PMID:38049732
- PGM2 (phosphoglucomutase PGM2): null, systematic mutation set PMID:38049732
- ACE2 (DNA-binding transcription factor ACE2): null, systematic mutation set PMID:38049732
- TPH3 (Tph3p): null, systematic mutation set PMID:38049732
- IDP2 (isocitrate dehydrogenase (NADP(+)) IDP2): null, systematic mutation set PMID:38049732
- AIM26 (Aim26p): null, systematic mutation set PMID:38049732
- RPS28B (40S ribosomal protein eS28 RPS28B): null, systematic mutation set PMID:38049732
- EPO1 (Epo1p): null, systematic mutation set PMID:38049732
- VPS21 (Rab family GTPase VPS21): null, systematic mutation set PMID:38049732
- PEX21 (Pex21p): null, systematic mutation set PMID:38049732
- URM1 (ubiquitin-related modifier URM1): null, systematic mutation set PMID:38049732
- LAP2 (bifunctional aminopeptidase/epoxide hydrolase): null, systematic mutation set PMID:38049732
- PCT1 (choline-phosphate cytidylyltransferase): null, systematic mutation set PMID:38049732
- YMR315W (uncharacterized protein): null, systematic mutation set PMID:38049732
- YJR087W: null, systematic mutation set PMID:38049732
- YOR139C: null, systematic mutation set PMID:38049732
- YKL066W: null, systematic mutation set PMID:38049732
- CDC73 (Cdc73p): null, systematic mutation set PMID:38049732
- GTS1 (Gts1p): null, systematic mutation set PMID:38049732
- MLO1 (Mlo1p): null, systematic mutation set PMID:38049732
- RPL20B (60S ribosomal protein eL20 RPL20B): null, systematic mutation set PMID:38049732
- SIN3 (transcriptional regulator SIN3): null, systematic mutation set PMID:38049732
- AIM29 (Aim29p): null, systematic mutation set PMID:38049732
- NFT1 (putative multidrug transporter NFT1): null, systematic mutation set PMID:38049732
- BER1 (Ber1p): null, systematic mutation set PMID:38049732
- PAL1 (Pal1p): null, systematic mutation set PMID:38049732
- YDL129W (uncharacterized protein): null, systematic mutation set PMID:38049732

Phenotype: resistance to chemicals: increased (5-hydroxymethylfurfural)
Parent terms: is a resistance to chemicals: increased
